Organism: Rattus norvegicus
Source: Gene Ontology annotations
Aspect: molecular function
Evidence codes: ISO sequence orthology

Genes annotated directly (1):
- Foxl2 (forkhead box L2): enables, ISO

Further genes annotated to more specific terms (23):
Apaf1 Atp2a3 Bcl2l1 Birc2 Birc5 Birc7 Casp8 Casp8ap2 Cd27 Ctsh Gas6 Naip5 Naip6 Ngf Nkx3-1 Nol3 Prdx3 Prdx5 Serpinb9 Tnfaip8 Tnfsf14 Vil1 Xiap

GO term: cysteine-type endopeptidase regulator activity involved in apoptotic process
Binds to and modulates the activity of a cysteine-type endopeptidase involved in the apoptotic process.
Identifier: GO:0043028
Parent terms: is a enzyme regulator activity
Child terms with annotated genes: cysteine-type endopeptidase activator activity involved in apoptotic process (7); cysteine-type endopeptidase inhibitor activity involved in apoptotic process (16)
